Organism: Homo sapiens
Source: DISEASES (Jensen lab), knowledge channel; confidence from 1 to 5

Genes annotated directly: confidence 5, MedlinePlus (28):
RIT1 ALK NF1 RET MAP3K8 MET MAP2K1 KRAS PRKN NRAS TP53 EGFR NRG1 RASSF1 STK11 BRAF RB1 PTEN PIK3CA CDKN2A DDR2 PPP2R1B DLEC1 KEAP1 SMARCA4
ERBB2 IRF1 ROS1

Further genes annotated to more specific terms (1):
DICER1

Term: respiratory system cancer
An organ system cancer located in the respiratory system that is characterized by uncontrolled cellular proliferation in the respiratory tract.
Identifier: DOID:0050615
Parent terms: is a organ system cancer; is a Respiratory Tract Neoplasms
Child terms with annotated genes: lung cancer (29)
